# erosion

Organism: Homo sapiens
Source: Harmonizome dataset GeneRIF Biological Term Annotations
Set type: biological term
Association: gene-biological term associations from literature-supported statements describing functions of genes
Measurement: association by literature curation

Genes (33):
ATM, ATP2C1, BMP2, CFLAR, CITED2, CXCL10, CXCL8, DKK1, FOS, GATA3, HEXA, HEXB, HLA-DRB1, ID1, IL1B, IL27, IL2RA, IL33, IL6, NFKB1, NR1H3, OSCAR, TERF2, TERT, THBS2,
TNF, TNFAIP6, TNFRSF11B, TNFRSF12A, TNFSF11, TNFSF12, TYRO3, TYROBP
